primary amine oxidase activity (GO:0008131)
Homo sapiens, miEAA, GO Annotations indirect mature

microRNAs (126):
- hsa-miR-6074
- hsa-miR-6888-5p
- hsa-miR-671-5p
- hsa-miR-3929
- hsa-miR-6511a-5p
- hsa-miR-940
- hsa-miR-1277-5p
- hsa-miR-335-5p
- hsa-miR-650
- hsa-miR-548j-3p
- hsa-miR-6769b-3p
- hsa-miR-873-5p
- hsa-miR-1910-3p
- hsa-miR-3127-5p
- hsa-miR-23a-3p
- hsa-miR-4478
- hsa-miR-3183
- hsa-miR-548aq-3p
- hsa-miR-23c
- hsa-miR-5004-3p
- hsa-miR-22-3p
- hsa-miR-2116-5p
- hsa-miR-4649-3p
- hsa-miR-302f
- hsa-miR-2114-5p
- hsa-miR-4683
- hsa-miR-205-5p
- hsa-miR-335-3p
- hsa-miR-4647
- hsa-miR-130a-5p
- hsa-miR-6844
- hsa-miR-181d-5p
- hsa-miR-6893-5p
- hsa-miR-7110-3p
- hsa-miR-1290
- hsa-miR-5010-3p
- hsa-miR-155-5p
- hsa-miR-548x-3p
- hsa-miR-6499-3p
- hsa-miR-3691-3p
- hsa-miR-548ah-3p
- hsa-miR-766-5p
- hsa-miR-3678-3p
- hsa-miR-1282
- hsa-miR-6516-5p
- hsa-miR-3153
- hsa-miR-548aj-3p
- hsa-miR-519d-5p
- hsa-miR-6884-5p
- hsa-miR-124-5p
- hsa-miR-4270
- hsa-miR-4662b
- hsa-miR-6733-5p
- hsa-miR-4529-5p
- hsa-miR-4433a-3p
- hsa-miR-7160-5p
- hsa-miR-126-5p
- hsa-miR-4441
- hsa-miR-136-5p
- hsa-miR-3612
- hsa-miR-377-5p
- hsa-miR-4668-5p
- hsa-miR-548ae-3p
- hsa-miR-765
- hsa-miR-181a-5p
- hsa-miR-4262
- hsa-miR-181c-5p
- hsa-miR-6765-3p
- hsa-miR-6800-5p
- hsa-miR-6124
- hsa-miR-876-5p
- hsa-miR-1827
- hsa-miR-6808-5p
- hsa-miR-5092
- hsa-miR-4723-3p
- hsa-miR-5588-3p
- hsa-miR-211-3p
- hsa-miR-3622b-3p
- hsa-miR-1247-3p
- hsa-miR-554
- hsa-miR-181b-5p
- hsa-miR-6504-3p
- hsa-miR-22-5p
- hsa-miR-4257
- hsa-miR-513b-5p
- hsa-miR-556-3p
- hsa-miR-4677-5p
- hsa-miR-126-3p
- hsa-miR-361-3p
- hsa-miR-5580-3p
- hsa-miR-6739-5p
- hsa-miR-200a-3p
- hsa-miR-4768-3p
- hsa-miR-190a-3p
- hsa-miR-5000-5p
- hsa-miR-1273h-3p
- hsa-miR-15a-3p
- hsa-miR-500a-5p
- hsa-miR-4699-5p
- hsa-miR-5694
- hsa-miR-186-5p
- hsa-miR-6134
- hsa-miR-4786-3p
- hsa-miR-548am-3p
- hsa-miR-6086
- hsa-miR-3145-5p
- hsa-miR-3622a-3p
- hsa-miR-2467-3p
- hsa-miR-455-3p
- hsa-miR-6754-5p
- hsa-miR-219b-3p
- hsa-miR-96-3p
- hsa-miR-6807-5p
- hsa-miR-4722-5p
- hsa-miR-6856-3p
- hsa-miR-4252
- hsa-miR-665
- hsa-miR-485-5p
- hsa-miR-23b-3p
- hsa-miR-6845-3p
- hsa-miR-628-5p
- hsa-let-7a-5p
- hsa-miR-5011-5p
- hsa-miR-3167
- hsa-miR-506-5p
- hsa-miR-4426
